Organism: Danio rerio
Source: Gene Ontology annotations
Aspect: biological process
Evidence codes: IMP mutant phenotype

Genes annotated directly (1):
- lhfpl5b (LHFPL tetraspan subfamily member 5b): acts upstream of or within, IMP PMID:32009898

GO term: neuromast hair cell morphogenesis
The change in form (cell shape and size) that occurs when a neuromast hair cell progresses from its initial formation to its mature state. A neuromast hair cell is a hair cell that acts as a sensory receptor of the neuromast; it is morphologically polarized as a result of the relative position of the single kinocilium and the clusters of stereocilia on its apical surface.
Identifier: GO:0035678
Parent terms: is a cell morphogenesis involved in neuron differentiation; part of neuromast hair cell development
